Organism: Homo sapiens
Source: Human Phenotype Ontology gene annotations

Genes with this phenotype in their diseases (1):
- SLC4A1 (solute carrier family 4 member 1 (Diego blood group)): autosomal dominant distal renal tubular acidosis (OMIM:179800, 17/17)

Phenotype: Impaired urinary acidification
The kidney contributes towards acid-base homeostasis by excreting H+ ions and retaining bicarbonate. This process is known as acidification of the urine. The pH of urine ranges normally from 4.5 to 8. The inability to reduce the pH of the urine in a situation where it would be otherwise expected is known as an acidification defect.
Identifier: HP:0031033
Synonyms: Renal acidification defect
Parent terms: is a Abnormal renal physiology
